INO80B (Homo sapiens): relations recorded in MSigDB transcription factor motif sets

INO80B has its expression controlled by CDC5L; ELK1; ETS1; ETV7; RFX1; SP1; TCF3.